Arteriosclerosis Obliterans
Homo sapiens, Enrichr library DisGeNET

Set type: genes associated with a disease
Resource: https://www.disgenet.org

Genes (19):
- ADIPOQ (adiponectin, C1Q and collagen domain containing)
- CSF1 (colony stimulating factor 1)
- CXCL12 (C-X-C motif chemokine ligand 12)
- GJA1 (gap junction protein alpha 1)
- HGF (hepatocyte growth factor)
- HIF1A (hypoxia inducible factor 1 subunit alpha)
- HMGB1 (high mobility group box 1)
- MCAM (melanoma cell adhesion molecule)
- MIR1298 (microRNA 1298)
- MIR130A (microRNA 130a)
- MIR142 (microRNA 142)
- MIR21 (microRNA 21)
- MIR210 (microRNA 210)
- MIR22 (microRNA 22)
- MIR27B (microRNA 27b)
- RAC1 (Rac family small GTPase 1)
- ROCK2 (Rho associated coiled-coil containing protein kinase 2)
- TPM1 (tropomyosin 1)
- VEGFA (vascular endothelial growth factor A)
